Gene list: ZNF529-AS1
Species: Homo sapiens
Database: Enrichr library lncHUB lncRNA Co-Expression
Set type: genes whose expression correlates most with the named gene across public RNA-seq samples
Resource: https://amp.pharm.mssm.edu/lnchub/

Genes (100):
WDR83, PTOV1, OST4, CEP89, PGLS, POLR2I, DUSP28, ZNF568, BORCS8, ZNF567, ZNF665, TMEM42, AGBL5, LIN37, ZNF738, TMA7, ZNF875, ZNF580, ZNF709, SOX12, POLR2J, ZNF433, MVB12A, ZNF837, ZNF345,
ZNF93, ZNF625, DXO, WDR83OS, DALRD3, ZNF607, ZNF529, FUZ, KLHL14, YJU2B, NDUFA3, CUTA, ZNF571, TRIR, ZFP14, ZNF527, PTRHD1, ZNF691, DNAJC4, ZNF570, TBCB, BANF1, ZNF566, RPL28, DPM3,
RFXANK, ZNF585A, METTL26, WBP1, C2orf68, RPL24, PET100, ZNF90, PPP1R35, CATSPERH, ZNF382, ZNF793, ZNF383, ZNF579, UBL5, ALKBH6, ZNF565, COX6B1, CCDC142, U2AF1L4, C19orf53, ZNF829, PSENEN, ZNF414, SDHAF1,
ZNF461, NDUFS8, ZFP82, TMEM223, TMEM147, SAMD10, ZNF790, NAA38, ZNF260, KAT8, ZNF599, DYRK1B, RBM42, THAP8, FMC1, ZNF420, POLR2J2, C20orf96, TZMP1, ZNF585B, INO80B-WBP1, ZNF610, USE1, ZBED11, NDUFA7
